Interleukine 12 (IL-12)
Therapeutic Target Database, clinical trial target



Drugs by highest clinical status
Phase 3: ABP 654
Phase 2: Ad-RTS-hIL-12; GEN-1; Tavokinogene telseplasmid
Phase 1: MEDI1191; M9241
Investigative: YH010
